GO term: neuronal dense core vesicle lumen
Species: Canis lupus familiaris
Database: Gene Ontology annotations
Description: The volume enclosed by a neuronal dense core vesicle membrane.
Identifier: GO:0099013
Parent terms: is a dense core granule lumen; part of neuronal dense core vesicle
Aspect: cellular component
Evidence codes: IBA biological aspect of ancestor; IEA electronic annotation

Genes annotated directly (4):
- PDYN (prodynorphin): is active in, IBA
- VPS13A (vacuolar protein sorting 13 homolog A): located in, IEA
- GHRL (ghrelin and obestatin prepropeptide): is active in, IEA
- PENK (proenkephalin): is active in, IBA
